Organism: Homo sapiens
Source: Harmonizome dataset PFOCR Pathway Figure Associations 2024
Set type: pathway
Association: protein-pathway associations extracted from figures in published literature
Measurement: association by literature curation

Genes (7):
FGF1, FGF10, FGF2, FGF7, FGF9, FRS2, GRB2

Set: PMC10548218__F1
FGF effects in breast cancer cells (Pathway Figure Optical Character Recognition, )
Study: PMC10548218
Link: https://pfocr.wikipathways.org/figures/PMC10548218__F1.html
